TIMM10 (Homo sapiens): relations recorded in MSigDB transcription factor motif sets

TIMM10 has its expression controlled by ELK1; ETV7; HIF1A; HNF1A; LEF1; MAX; MYC; MYCN; RXRB.